Organism: Danio rerio
Source: Gene Ontology annotations
Aspect: biological process
Evidence codes: IBA biological aspect of ancestor; IGI genetic interaction

Genes annotated directly (1):
- chodl (chondrolectin): acts upstream of or within, IGI with ZFIN:ZDB-MRPHLNO-051026-3 PMID:24067532 | involved in, IBA

Genes annotated directly: involved in, IBA (4):
plxnb3 metrn plxnc1 plxnb1a

Further genes annotated to more specific terms (9):
cdh2, dscamb, jupa, l1cama, l1camb, mxra5a, nsmfb, shtn1, spast

GO term: positive regulation of axonogenesis
Any process that activates or increases the frequency, rate or extent of axonogenesis.
Identifier: GO:0050772
Synonyms: up regulation of axonogenesis; up-regulation of axonogenesis; upregulation of axonogenesis
Parent terms: is a positive regulation of cell projection organization; is a positive regulation of neurogenesis; is a regulation of axonogenesis
Regulates: positively regulates axonogenesis
Child terms with annotated genes: positive regulation of axon extension (9)
